Organism: Homo sapiens
Source: Harmonizome dataset InterPro Predicted Protein Domain Annotations
Set type: protein domain
Association: protein-protein domain associations by sequence similarity to domain signatures
Measurement: association by computational motif search

Genes (10):
PNLIPRP3 LIPH LIPG LPL PNLIPRP1 PLA1A LIPC LIPI PNLIP PNLIPRP2

Gene list: Triacylglycerol lipase family
Link: https://www.ebi.ac.uk/interpro/entry/IPR000734
